Phenotype: absent pharyngeal arches
Species: Mus musculus
Database: Mouse Genome Informatics, Mammalian Phenotype annotations of single-gene genotypes
Description: missing the transient structures of the embryo that develop into regions of the head, neck and ears
Identifier: MP:0003874
Synonyms: absent branchial arches
Parent terms: is a abnormal pharyngeal arch morphology
Child terms with annotated genes: absent first pharyngeal arch (3); absent second pharyngeal arch (12); absent third pharyngeal arch (9); absent fourth pharyngeal arch (5); absent sixth pharyngeal arch (1)

Genes whose perturbation gives this phenotype (12):
- Aldh1a2 (aldehyde dehydrogenase family 1, subfamily A2): Aldh1a2<grim>/Aldh1a2<grim> PMID:22319578
- Arpc5 (actin related protein 2/3 complex, subunit 5): Arpc5<em1.1Mway>/Arpc5<em1.1Mway> PMID:37382373
- Chrd (chordin): Chrd<tm1Emdr>/Chrd<tm1Emdr> PMID:12810603
- Elp1 (elongator complex protein 1): Elp1<Gt(BGB184)Byg>/Elp1<Gt(BGB184)Byg> PMID:19015235
- Foxi3 (forkhead box I3): Foxi3<tm1.2Akg>/Foxi3<tm1.2Akg> PMID:24650709
- Hand2 (heart and neural crest derivatives expressed 2): Hand2<tm1Dsr>/Hand2<tm1Dsr> PMID:9671575
- Otx2 (orthodenticle homeobox 2): Otx2<tm1Pas>/Otx2<tm1Pas> PMID:7588062
- Ovol2 (ovo like zinc finger 2): Ovol2<tm1Sito>/Ovol2<tm1Sito> PMID:17573777
- Pdpk1 (3-phosphoinositide dependent protein kinase 1): Pdpk1<tm1.2Mlw>/Pdpk1<tm1.2Mlw> PMID:12110585
- Pkn2 (protein kinase N2): Pkn2<tm1a(KOMP)Wtsi>/Pkn2<tm1a(KOMP)Wtsi> PMID:26774483
- Rdh10 (retinol dehydrogenase 10 (all-trans)): Rdh10<trex>/Rdh10<trex> PMID:17473173; Rdh10<tm1a(KOMP)Wtsi>/Rdh10<tm1a(KOMP)Wtsi> PMID:22319578; Rdh10<trex>/Rdh10<trex> PMID:22319578
- Tbx1 (T-box 1): Tbx1<tm1Bld>/Tbx1<tm1Bld> PMID:11971873

Further genes annotated to more specific terms (15):
Efnb2 Fgfr1 Folr1 Foxo1 Grb2 Hif1a Kdr Med12 Med23 Mib1 pal Prdm1 Ptch1 Stk11 Zeb2
